protein localization to cell cortex
Drosophila melanogaster, Gene Ontology annotations

A process in which a protein is transported to, or maintained in, the cell cortex.

Identifier: GO:0072697
Synonyms: protein localisation to cell cortex
Parent terms: is a protein localization to cell periphery
Aspect: biological process
Evidence codes: IGI genetic interaction; IMP mutant phenotype

Genes annotated directly (6):
- Lkb1 (Lkb1 kinase): involved in, IGI with mira, fray PMID:18054329; IMP PMID:18054329
- Sec6 (Secretory 6): involved in, IMP PMID:16224820
- Sec5 (Secretory 5): involved in, IMP PMID:16224820
- mira (miranda): involved in, IGI with fray, Lkb1 PMID:18054329
- l(2)gl (lethal (2) giant larvae): involved in, IMP PMID:18054329
- fray (frayed): involved in, IGI with mira, Lkb1 PMID:18054329
